TCF21 (transcription factor 21) (part 4 of 4)
Homo sapiens, GTRD 20.06

Method: at least one ChIP-seq meta-cluster of the factor in the promoter, -1000 to +100 bp from the transcription start site

Bound genes, continued:
PAM, LOC100505774, DLC1, ZDHHC12, NMD3, NCBP1, TMEM201, SEC11C, NCAPD2, ENSG00000281969, LOC105370024, RHOBTB3, FBXO38, ENSG00000235997, COMMD2, NRBF2, C18orf32, DMTF1-AS1, AL606468.1, GFRA3, ZNRF3-AS1, PABPC5-AS1, DYM, LINC02257, CCDC85C,
ALPK2, LRRC37A6P, EXOSC8, RBM48, MOV10L1, AC125613.1, DENND2B, AL445307.1, PRPSAP1, MRPL33, ARHGAP12, HMGB3P22, TIPARP, SCG5, MB, ENSG00000261227, TNFAIP1, RSL24D1, RAD54L, ESYT1, DDX46, AC011466.1, ENSG00000257818, LINC03018, RGS5,
EMC10, SRP9, DNPEP, AC131254.2, RNA5SP432, SLC60A2-DT, LIMA1, FRG1BP, ENSG00000259409, CARM1, SIPA1, SPTSSA, PLCH1, KRTAP1-1, IQCH, SAP30-DT, DDX54, TMCC3, NTRK1, LCMT1-AS1, AP005137.2, MYC, NSMCE4A, CLCF1, AC009126.1,
HNRNPF, DUSP8, FBXO8, TSTD1, MAP3K11, CDKN2B, TUFT1, ADGRB3, CIPC, PHF10, DZIP1, HSD52, ENSG00000257135, MARCKS, SFT2D1, YBX3, GPAT3, LINC00642, ZHX1, LRTM2, BLNK, CAPRIN2, STX18, DYNC2I1, SPAG7,
EVC, CAGE1, TMEM179B, IL17D, FHAD1, AC121338.2, BCAS4, ALG10B, ENSG00000259557, DAGLA, UBE2H, HABP4, NOTUM, PDGFRB, TOB1, MC4R, NCOA1, KLHL4, TLE1, BRWD3, TMEM116, URM1, GINM1, POLR3E, BPHL,
BARD1, HJURP, ENSG00000230092, ENSG00000279161, ADAM17, FAM193B, AC006213.2, AC022400.2, C6orf47, CBFB, ENSG00000255606, PDK3, COQ10A, AC108751.4, AKR1C1, CSNK1G2, ELP6, SNX1, TMIGD3, ENSG00000235121, ENSG00000258425, DNAJC21, CYP46A1, CALM1, LNPEP,
RAB40B, ATOSA, TMEM9B, FCHSD2, AKAP6, MIR4646, DDX47, IL33, SDR39U1, FGF1, PSAT1, SLC16A2, SNX25, MIR7155, RPTOR, GINS4, ZNF280C, GLRA3, ANKRD17, KDM8, MBOAT1, PRDX2, RPL23AP79, AL355297.2, TSC22D3,
IVNS1ABP, DKK2-AS2, CNEP1R1, AC098934.4, RPL24, LOH12CR2, CYP11A1, ENSG00000227543, AC005828.4, MACROD2-IT1, DYNLL1, MSANTD3, C1orf105, DDR2, LINC01886, ZNF654, BCAM, RFESD, AC099681.2, HASPIN, CUTC, Z97205.2, POLN, SUMF2, ZNF559-ZNF177,
TBX15, ENSG00000282827, MIR3193, SMASR, CCND3, SEPTIN4, MYO19, ETFDH, OSTM1, MECP2, ENSG00000280321, TRIM2, FAM120AOS, DORIP1, GMPR2, CASP8AP2, ITCH, SCN5A, MSMO1, RNU6-394P, ENSG00000232115, AC008522.1, MPHOSPH10, SSC5D, RASSF4,
AC104532.2, CNKSR3, AC068295.1, EGFLAM-AS2, THNSL1, MCM6, AP000355.1, LRRC2-AS1, ZFYVE21, ENSG00000260249, IL34, CFLAR, ELANE, NFU1, TJP1, MIR155HG, TRDJ1, ENSG00000184220, ARHGAP31-AS1, RN7SKP11, DCLK1, POLD1, MRPL46, ENSG00000251161, PDGFRA,
ZBTB10, SH3TC2-DT, AC074327.1, ENSG00000262001, MTNAP1, ENSG00000267287, YJU2B, AC104564.2, RPS15AP30, ECRG4, XYLT1, IRF2-DT, DCUN1D2, PDE1A, MYCBP2, ENSG00000273340, AC103724.3, ELF1, ACTBL2, DNAJB2, ATP5MC1, FASN, RCN3, ARHGEF10, ENSG00000183148,
SYNRG, PPME1, AC100793.2, CTC1, LINC01140, PCCB, MLLT3, DHRS1, SLC66A2, PCYOX1, CCDC107, RIC8B, ABTB3, ENSG00000120709, SLC9B1, ZBTB35, FBN1, KLF4, AC074099.1, BUD23, FAM222A, RNU6-8, CASC18, ENSG00000255921, ENSG00000260101,
RNF138, CENPU, CRIP2, AC064807.3, AL358933.1, CHSY1, AC079313.2, AC004160.1, INPP1, AHNAK, DNAJC3-DT, IMPG1, LPAR1, GADD45B, CDK20, ENSG00000227775, TLE5, ENSG00000267144, PHETA1, C2orf76, ZBTB38, TBC1D17, SIRAL1, ENSG00000273015, RNF168,
GPR180, IGLVVII-41-1, WSB2, AP2M1, CDH2-AS1, PRTFDC1, PLEKHH1, CKMT2, TEAD4, ARHGAP24, HSPA5, TINF2, SNORD114-20, RRM2B, CHURC1-FNTB, AL844908.2, TNS3, GTF2E2, ENSG00000228782, ZNF696, C2orf42, SNHG20, LYPD5, ATXN3, APIP,
RNU6-681P, TRBV5-4, AL009181.1, AP003717.1, AL513314.2, NME4, FAABTP, MIR657, AKR1E2, ENSG00000272752, AATF, REPIN1, EIF2D, CSNK2A2, HEXIM2, RPS8, TMT1A, ACP7, SCML1, ZCWPW2, PGM5P2, SERTAD4, DAB1, LMCD1, PYROXD1,
NEGR1, PROSER1, FCHO2, AC091979.2, AC074194.1, ENSG00000235636, AL023284.4, CD81-AS1, AC024028.1, TPM1, AC010319.5, MIR99AHG, GGA1, GUSBP11, METTL6, USP31, CCNL1, PSMG1, TRIM56, PDZRN3, PTPRN, MYO15A, AC106739.1, POLR2I, RBFOX3,
SUN2, ENSG00000227028, GRK4, CREB3L1, MAPK14, WDR5, TRAPPC10, LARP7, CLEC2D, ENSG00000200895, GRIN3B, AC138932.2, MAN2B2, ENSG00000254552, AC044839.2, NCOR2, MYEOV, AC025370.1, RPL22P2, C11orf91, TMED2, HDAC5, ENSG00000255234, DCAKD, SGTB,
PYGB, VTRNA1-1, CHCHD2, SDC1, GSPT1, B3GALT2, MBOAT2, AC118553.1, ENSG00000203546, LEMD3, NUDT1, ARHGAP45, LRRC8B, AC007881.3, PLAGL1, ENSG00000245385, TFE3, BCL2L12, NOL7, CETN3-AS1, ZBTB5, ENSG00000231991, RBM8A, GSG1, ENSG00000272677,
AL122125.1, AL356441.1, CARHSP1-DT, AC244453.2, RGS22, SMAD9, NSMCE2, ENTPD1-AS1, FAM222B, ADK, KANK1, ENSG00000259205, OLFML3, MIA2, ENSG00000250634, ZNF219, CENPBD1P, SERPINF1, SPRED2, ZC3H12A, ACTG1P25, PCED1B-AS1, ISG20, EEF2KMT, CCNJ,
IQSEC2, DYSF, ENSG00000271576, LINC00229, ZBTB49, TAX1BP1-AS1, CSNK1A1, EBF1, E2F3, TEP1, LUC7L2, CTBP2, ZNF580, RAD51AP1, RSPH14, NPLOC4, ENSG00000269014, PHLDB1, GPHRA, CFHR4, MIR1288, RPL12, GPCPD1, VPS37B, GATB,
GSAP, AGAP3, AC087741.1, ZNF449, CINP, DDX11L10, FOSL2, AC108449.3, TSPAN4, MAP7D3, STEAP4, SAMD8, ENSG00000213172, ENSG00000220139, UBR3, STX16, ILF3, RELA, OGDH, COMMD3, ITGAE, RPL6, SLCO4C1, PMEL, PFDN4P1,
AP001062.2, ACTN4, CD163L1, NOXA1, ZNF431, ENSG00000253590, H2BC5, RPL30P9, CEP19, METTL25, ISCA1, TBC1D4, PPP1R13B, BOK, CFAP97, CXCL1, AL158151.3, ENSG00000253669, DDIT4, HEY2, SIRT1, FO704657.1, ENSG00000249898, FOXK2, WDR77,
ZNF566-AS1, RNU1-108P, HSPA6, SEC13, C9orf72, MED16, VCAN-AS1, ZNF721, TECPR2, SHARPIN, PASK, POLR3H, TUBB2A, TRMT44, UBE2O, HECA, ENSG00000283580, LCOR, CCDC85A, PDCD6IP, GOLGA3, OTUD5, ENSG00000261303, NXPE3, ENSG00000261029,
TMEM51-AS1, TUFM, ZNF714, H3-3B, ENSG00000242154, EIF6, N4BP2, ENSG00000119812, AKNA, EIF5, ERCC6, SDCBP2, ZFP28-DT, RPA3, DLX2-DT, AC008655.2, TYW5, RPP38, IL1RAP, ENSG00000279504, MCRIP2, PTTG1IP, CCNK, BCKDHB, IGF2R,
NECAB3, SCN3A, GAL3ST1, DNAAF1, PARP4, VPS18, ENSG00000216378, ARMH4, RNU7-124P, PLCB2, CCDC77, KBTBD2, PCDHGC3, NME7, PREP, COL7A1, FBXO24, SPRYD7, GNB1L, TMEM38A, SNAPC5, PPP2R5B, CBFA2T2, KRT81, CCNI,
ATXN7L3B, GRIK1-AS3, ENSG00000236056, NT5DC2, AC009133.4, TMA16, WASHC5, ASS1, WDR11, DNMT3A, TNFSF4, ASCC2, SEL1L, ENSG00000281676, RN7SL672P, UBE2Q2, LINC02352, GLYR1, MLEC, KDM7A-DT, PRMT5-DT, ANK3, MRPL45, CAMK2G, ANKHD1-EIF4EBP3,
SLC68A1, RAD17, RNA5SP60, LOC124904613, UBC, AC022509.3, FEZ2, CDKN2A, RBM11P1, AC010328.1, U91324.1, ATP5MJ, ARHGAP35, MIR4449, FGD4, SSR1P2, ZC3H13, LIN52, AC244453.1, IL18R1, IL11RA, SPDYA, AL353770.4, RTL10, ERLIN1,
GGTA1, APOL3, KDSR, CAST, SELENOT, ENSG00000262587, LOC124902847, LOC100287808, CHLSN, CHMP3, ZNF532, TMEM141, DIAPH1, PLEKHG2, CDC42SE2, RCOR1, ENSG00000266904, THUMPD3-AS1, TFEB, HIGD2B, MINPP1, TRADD, UBQLN1, ENSG00000258186, PPP1CB,
TRMT13, ACTRT3, ENSG00000229204, AC005224.1, S100A10, RAD23B, LTBP1, ENSG00000278334, SVOP, AL161772.1, AC242842.1, SPAG16, PARG, PPIL4, ENSG00000279259, WDR59, UHRF2, CCDC15, CTBP1, SVIL, NANOS1, ENSG00000267395, CCDC33, SDCBP, CNTLN,
TMEM221, PRRT2, UPK2, RNU6-1039P, TMOD1, TMEM131L, FSTL3, PAAF1, LOC122526780, RN7SKP235, ENTPD8, ZNF227, CP, IKZF2, ADAMTS15, CA11, CDC16, JAK3, PNMA1, CSRP3, IL4R, RNU4-11P, ENSG00000228327, ENSG00000263370, EXOC4,
AC017104.1, DARS1, SMS, UBE3C, CD63-AS1, NME2, DNAJC6, CH25H, CHAC1, OBSL1, EVL, BCAS3, ALG12, ZHX1-C8orf76, ENSG00000223804, ABCD3, SERPING1, NUDT9, SNHG25, VPS13B, BAG3, ANKFN1, RPL7AP60, RALA, ELMOD2,
ELF2, ENSG00000270330, GPR176, SS18, ZC3H7A, ZNF133, ENSG00000215464, RBBP8P2, LOC105375070, LINC02615, CD81, TRAF3IP2, RPL8, IRF2BP1, AC016257.1, SPEF1, KPNA4, GAS1RR, PPIAP68, SRGAP2, ITGA6, KIAA1755, CNOT10, TSEN15, ARL4C,
CPSF3, BLZF1, ATP10A-DT, MMP2, PDE4C, LCDR, GLUD2, MBP, GCC2, RPS13P8, LRRN4CL, EFNA5, C9orf163, PEDS1, CCDC90B, ANKHD1-DT, SEC24D, ENSG00000225511, PKN2, NAT9, AC008738.1, DDX31, FOXA3, ENSG00000235647, MAP1A,
ZNF501, TEX26-AS2, PIERCE2, MAEA, TP53I11, HNRNPH1, LINC00857, ATG4A, NEK5, ENSG00000248884, ATM, ENSG00000279908, EPOR, YPEL3, NDUFV1-DT, RPL18, NBPF15, ENSG00000172014, CPED1, SETDB2, CBX5, IRF3, ACO1, DHCR7, WRNIP1,
TMEM67, CENPI, TBL2, TMEM184B, BAP1, AL591848.3, GAS1, MORC4, AP001172.2, CEP131, MAP3K7CL, ENSG00000233491, CDK4, F10, ADISSP, TAF5L, F11R, USP2, SCN8A, DMKN, JADE3, YARS1, POLK, DHTKD1, SH3BP5-AS1,
CHEK2, AGPAT1, CREB3L4, PTBP3, C20orf141, CPEB4, ACSS1, PCDHGA3, ILF2, ENSG00000258892, BCL10, AC243965.2, FSTL1, ENSG00000279035, ESR1, NUBP2, ENSG00000203363, CCNT1, PKDCC, ETAA1, ENSG00000251405, AC020922.4, VIT, AC010201.1, ENSG00000242849,
TRMT10A, ENSG00000258924, HOMER3, LOC284798, ENSG00000253553, ENSG00000229388, NEURL1B, RIC8A, KAT2A, MIGA1, RASA2, USP34, VAMP1, ARHGAP4, ENSG00000233292, MSC-AS1, MARF1, ETNK1, LINC01962, SERP1, AL034374.1, ENSG00000197943, MIR4526, PLEC, CCNC,
ETV2, ENSG00000281808, ADPGK, H2AC21, PPP2R1A, ENSG00000266969, PRKD2, CLPTM1L, ENSG00000257839, BTBD3-AS1, AXDND1, PCSK6, AL031710.2, PLRG1, THBS2, KMT2B, RN7SKP193, SNORD12C, ZGRF1, ABHD6, AL360268.1, DHX29, NOD2, SFXN2, PFKFB3,
RPLP2P4, LOC124900439, SLC1A1, LOC127814295, ZC4H2, CDC14A, ENSG00000254791, SNRPD2, EXOC8, STAT5A, LINC00452, MRPL20-AS1, TRAPPC3, STRN, AL359878.1, RDH5, SEC14L1, TSSK6, RNU6-2, TKTL1, ANGEL2, LRRIQ3, MED27, CHMP5, ADPRS,
AL137856.1, REX1BD, ZNF891, SLC19A1, RIOX2, DIP2A, SASH1, H2BC18, VRK2, FRG1-DT, EIF1, PKIG, CNOT6L, CTDSP1, ICMT, CEP290, GMDS, DYNLT2, ENSG00000214111, LRPPRC, ANKRD36B, COMMD7, LINC02889, JPT1, ENSG00000260000,
NLGN2, AC005625.1, SUPT4H1, RPS6KC1, GRIN1, ENSG00000272693, TRIM55, KPNB1-DT, WT1, SRA1, PELO, ENSG00000224579, CPNE4, PTPN23, RNFT2, TNPO1, LOC105369329, POLDIP2, TIMM17A, VRK1, LIN7B, TPR, NR1H2, EIF3D, PURA,
NEXN-AS1, DRC10, STXBP1, SHCBP1, MIR378D2HG, CHRM1-AS1, TMEM259, ZNF280B, SPNS2, HSD11B2, SH3GLB2, MRPS10, S100PBP, SUPT5H, AC068205.1, BSG, ARL14EP, GBA1, BAZ2A, ENSG00000223725, BRSK2, CCT8, CYB5D1, GRAMD1B, AC027307.1,
SNRK, IL21R, RNF44, LANCL1, CSRP1-AS1, EIF2S1, BHMT2, PISD, LINC00881, ZNF79, ENSG00000266441, NCK2, PLD1, C6orf62, CAPN1, DNAJC3, ENSG00000229931, KIFAP3, TRIM39, PIN1, AC233992.1, ENSG00000246889, PWWP3A, MYOM3, MICA,
BRD3OS, EYS, UCK2, AC073283.2, ENSG00000230647, LINC01895, AL356488.2, ALG13, SBDS, NDUFS2, MRPL50, AC145207.2, HSPA13, LINC00856, UTRN, ENSG00000267699, ENKUR, BNIP3L, LOC105369728, AL031668.1, ADIPOR2, SLX4, MCPH1-DT, ENSG00000236021, UBL5,
LINC01352, VAX2, ENSG00000237980, MAB21L3, ENSG00000273189, ENSG00000230731, IDH2, KIN, HIBADH, ENSG00000272192, MCC, CNBD2, PNO1, HES1, PHACTR4, LOC101929460, ZNF836, RNVU1-2, GGA2, KLF5, RWDD1, CLCN7, ENSG00000234509, ADORA2A, KPNA7,
LONP2, AC111182.1, BAK1, ENSG00000277460, DDB2, PPM1K-DT, RTEL1-TNFRSF6B, BTN2A2, TBP, NAMPT, DICER1, AGPAT5, AC090409.1, ENSG00000273167, METAP1D, AL355076.2, ANG, FICD, LARP1B, MED13L, AHCY, MAML2, LOC124904890, ZNF502, TMEM97,
EOLA1-DT, PHF20L1, CR1L, ZNF222, FRA10AC1, TRIM36, NIPAL1, ZNF182, USP54, ENSG00000270982, DBNL, CLK3, PDLIM2, LOC101926907, FABP5, MIR3611, CTU2, AL161729.4, TYW1, YWHAE, KGD4, TTC7A, ACVRL1, ENSG00000232983, SAMD15,
ZSCAN25, GAS7, TGIF1, S100A11, ENSG00000264300, KBTBD7, OTUD7A, FYN, IL24, ZGLP1, MIR320A, FAM81B, KAT7, DTWD1, RADIL, ANAPC13, SENP1, L3MBTL1, PDCD6, ANAPC5, MAP3K14, MMP19, SCYL2, ENSG00000231881, MIR3926-2,
RBM3, SSX2IP, TRAPPC14, SPACA5, GASK1B-AS1, SAXO1, RAPGEF3, ENSG00000227959, RMND1, CCNL2, ZMYM4, PGBD4, ENSG00000245059, LOX, KLHL7, AC004233.2, AL133520.1, COL5A3, MIR425, HSPB2, PLEKHF2, QARS1, AC099509.2, KU-MEL-3, ENSG00000259378,
REXO2, CEP350, SHF, ENSG00000254929, RIOK1, LINC03033, CDC42SE1, FXR1, RAC2, RAET1L, AL157413.1, TLCD1, TST, CDKN2C, PAWR, KDM6B, TRAPPC2L, OBI1-AS1, SPEN, AC009120.5, AKT3, VPS13C, MIR210, CHST11, PLAUR,
PAXIP1-DT, NOP16, ANGEL1, UCP2, LINC00501, ENSG00000278998, FGL2, RIBC2, DCTN1, BZW2, NARF, AOPEP, MAG, CTB-30L5.1, RNU6-566P, LINC02762, NGEF, IFT38, SLC3A2, DRC3, ADHFE1, LOC101927495, GPR89P, FXYD2, IGF1,
TDH, ZNF226, FRS3, GIPC1, KDR, SAMHD1, RCCD1, NDUFAF3, AC254629.1, UFSP2, CYRIB, ASNS, NEIL2, FN1, TRIB3, ENSG00000230866, ZNF444, TXNL1, ASXL1, ENSG00000273654, ZMYM2, SNCG, MED20, PLCD1, ALG1L1P,
TNFRSF11B, SOS2, BRK1, ENSG00000280155, EMC8, SMARCB1, ABCA17P, APEH, ELMOD3, GUSBP2, LINC02987, EIF3F, FAM89A, ITGA5, DGLUCY, PSMD8, TOP1, AC015712.1, CISD3, ENSG00000259685, TMEM45A, PPP3CA-DT, ENSG00000230372, FAM240C, ENSG00000226067,
ENSG00000265460, SLC49A3, LINC01010, CYBRD1, IQGAP2, ENSG00000243243, AC007923.1, MAP2K5, ENSG00000253172, AC134772.1, REXO5, GPI, ENSG00000205464, ENSG00000261832, ESR2, ZNF324, ZSCAN16, SAMD7, ZNF420, EGR2, SLC19A2, MIR3189, SAP130, GFPT1, AL078645.1,
HTD2, LINC02202, EIF4EBP2, NARF-AS2, PATL1-DT, ENAM, TBCB, RPS19, NR1D1, STAT3, MOB3B, RAB39A, CCDC18, CRYAB, KLF17P2, KCTD2, PSEN2, OSBPL11, ENSG00000224415, MCAT, MAGED1, ENSG00000236153, P4HB, AL137060.3, CCT3,
RDH11, ENSG00000261348, USP53, CCDC12, ZFC3H1, STX18-AS1, ARAP1, NSMCE1-DT, ENSG00000243491, PRSS35, TCF3, INHBE, METTL9, AP001476.1, ZNF583, RPL27A, ZKSCAN7P1, ZNF213, XPO6, CLPTM1, RHBDD1, ENSG00000163602, DEPDC4, SNAI2, EIF4E,
AC243585.2, GAD1, SPATA31G1, CENPP, RABGAP1L, AFG2A, MCF2L2, ENSG00000260123, ENSG00000248397, LINC01132, ENSG00000250906, AC076968.1, FGF9, LMNB1, DRP2, ATPAF2, RGS4, DDX11-AS1, XRCC4, RTKN, PRORP, USP7, PRKAR1A, LDLRAD4, FBLN5,
ZSCAN9, DDB1, PAFAH1B3, MFAP3, CEP57L1, ACE, ENSG00000258674, FAM180A, PSMD2, WDR43, SH2D2A, GATA2, VPS45, SLC20A1, CC2D2A, ENSG00000273184, SEPTIN7, RBFOX2, LOC105370047, ENSG00000267280, PDIA4, EGOT, GNB5, ERLIN2, GPD1L,
ENSG00000226604, MIR100HG, LOC102546299, CIMAP1B, ZNF575, MIR4672, SLC41A2, AC009127.1, HAS1, ST8SIA1, ADGRG1, ZSCAN26, LDAH, LRRC47, MTMR14, LINC02069, MTMR12, PTPMT1, LOC124903931, ENSG00000268723, F3, RBBP8, ENSG00000264488, NOC2L, FAM227B,
CCPG1, ENSG00000258955, HSCB, ENSG00000253232, B3GAT3, MZF1, RBX1, MBIP, ENSG00000158169, ENSG00000269303, PDCD1LG2, IL4I1, PDXP, FAT1, ZBTB25, RUSC1, CDK19, RFC1, EMG1-1, CSPP1, KCTD12, DNPH1, AC243547.2, RNF6, STARD13,
EARS2, ENSG00000213228, ENG, PLOD2, NDUFB7, TRIP13, NGRN, CIRBP, RSPH1-DT, GDF15, SKA1, LNCATV, PGGT1B, COPG1, ATAD2, AUH, USP12, MTG1, PPP1R17, IFNGR2, SLC31A2, IER2, ENSG00000248727, LRRC17, LMO2,
PSEN1, AL139420.2, ENSG00000225979, BBX, UBN1, MRPL34, H2AC17, SNX17, ENSG00000280073, CES5A, DBIL5P, MIR575, ZMIZ1-AS1, FAM167A, H4C4, PLXNC1, SYCP2L, RNA5SP21, LINC01567, GREB1L, PCNX2, POMT2, GNPDA2, RNU6-563P, RNVU1-22,
MRPL38, TGIF2, SLC19A3, IL10RB, DYNLT4, MIR6821, BUD13, PLXNA2, ENSG00000260443, FOSL2-AS1, ARHGEF3, KCNQ1OT1, SH3RF1, INF2, FNIP1, SCML2, C8orf44, TSC22D1, RBBP8-AS1, LSM8, FMNL3, AC004803.1, MT-TR, MIR760, MT-ATP6,
ZBTB21, ILK, DSE, SH3BGRL3, ADAMTS1, TAGLN, CTIF, PCDH9, CTSA, PLEKHG4, HIST2H2BB, AC005256.1, KLKB1, PSTK, LINC01558, ANKS3, MARCHF10, APOL1, RNF175, RTL9, DENND4B, ENSG00000166272, ZNF14, HILPDA-AS1, TAF13,
PNISR, NAALAD2, EPHB2, CHCHD3, COX5A, DCLRE1A, ENAH, STXBP5-AS1, RRAGB, PRDM2, ATAD2B, NDUFA13, ENSG00000262691, ENSG00000250299, ENSG00000264345, DHCR7-DT, PPP2R5E, SPIN4, DLX4, ENSG00000235424, TRAF2, ATL2, NUDT15, WDR90, KLC4,
NOL11, NR2F1-AS1, ACER2, ENSG00000238139, RAB11FIP5, VKORC1, NSD3, MRC2, AP000864.1, NR6A1, ENSG00000273621, ANAPC7, ENSG00000276805, DCLRE1B, COXFA4, ERC1, GTPBP4, RNA5SP490, CRYL1, CNTROB, DEDD, ASAH1, TRIM16, DDI2, ERMP1,
SYT1, FER1L4, RNU6-800P, MIR4757, SCGB2B2, DESI2, AL135818.2, KCTD15, CSNK1D, RNF187, ERN1, GOT2, SNRPD1, TRIP6, RALGAPB, PCAT5, RHCG, MIR5087, ENSG00000234692, EVI5L, SMTN, ENSG00000255330, RBM27, ARHGEF16, PSMD5,
PC, ENSG00000259521, LOC100421468, DLX1, RPL31, H2BC26, MRFAP1L1, MIR6892, LOC105376060, BARHL1, ZNF211, HSD17B11, PIGY, NUMA1-AS1, WDR26, CRYZL1, RUVBL2, SYNE1-AS1, AC123595.1, RNVU1-27, BBS5, ENSG00000275294, RPS21-DT, TRIM11-AS1, LSMEM1,
ANXA11, ENSG00000228293, SBNO2, VEGFD, RHPN1-AS1, PPP1R37, SDF2L1, ENSG00000248993, ADNP, TIMM23B, LINC02709, LIMK2, PLEKHO1, HTT-AS, TMEM184C, LINC03013, RXRG, ENSG00000259370, TSPAN17, SF3A3, KLHL21, SDHAF4, POLR2B, PAQR4, MB21D2,
GAR1, OSBP, RSPH3, FGFRL1, LINC00941, AKR1C2, ACOX1, PKMYT1, RNU6-992P, CFAP184, POLR3G, ZFP30, MIR3188, CLCNKA, CORO1A, AC131934.1, PRIM2, KCTD16, IQCK, NAALADL2, AL662884.1, USP34-DT, ENSG00000270024, KBTBD12, ENSG00000231369,
LAP3, SLC26A2, SLC16A7, LOC100420011, NFKB2, ENSG00000249049, CREB5, TLR5, GCK, RBM15B, STS, ENSG00000259863, AC023137.1, PVT1, CAMK2B, RPS6, TMF1, AC010883.1, ENSG00000253395, CACNA2D1, ARMCX5-GPRASP2, SLC22A17, AC023403.1, SCRN1, SOCS4,
SORBS2, SAAL1, SLC35G2, ATP2B1, AC092435.1, RHBDD2, MIR4669, S100A6, SKIC2, CETN3, SMPDL3A, VILL, DYM-AS1, AL137026.1, NPHP3-ACAD11, DENND1B, MGST1, AC079305.3, RNA5SP429, NRAD1, LACTB, DDX50, ENSG00000249494, RASL11A, CYB561D2,
HMBS, KIAA0319L, ZNF574, SLC39A7, ARG2, FGFR4, BOD1, SNAP25, SNHG21, PDCD10, RBPMS, MISO1, HECW2-AS1, ENSG00000262920, ENSG00000249679, ACACA, PHF7, STARD10, ZNF66, GPR176-DT, TACC1, SPHK1, ARV1, PHKA1, DHRS9,
AK2, MLYCD, TTC41P, DOCK7-DT, ENSG00000279430, CCDC162P, SLC25A24, SRP19, TNNT2, ASGR1, GPNMB, ITGB1-DT, IGFBP7, SELENBP1, DLEU2, NDUFV3, GPATCH2, LOC107984948, SEMA4A, ENSG00000248794, SESN1, MIR4439, CDK5R2, TMEM223, ADAP1,
PFDN4, LINC01915, CNPY3, CCDC149, ENSG00000166848, DR1, MIR22HG, F8, ENSG00000270969, AC116036.2, LINC02104, DBT, LMAN2L, CLCN6, RELT, GCKR, EXOSC2, MCFD2, XPR1, FAM174A, ENSG00000232230, ASB1, RRAS2, MSN, ENSG00000170919,
SORBS1, PET100, GTF3C2-AS2, STK36, AC078962.1, SHBG, CAMTA2, CDKL1, NIT2, ASPN, NSUN2, IL6R-AS1, CYB5R4, CNTRL, AC124067.2, GSTP1, CNGA4, ENSG00000228624, RNU6-1300P, AKIRIN1, SPRY4, MIR4531, BACH2, GPATCH2L, ENSG00000116957,
PPP1R3B, SLC35E2B, SMYD4, PCGF3, TNFAIP6, ZNF26, TTTY15, ERH, IQSEC1, IL1RN, ENSG00000270149, AC008676.1, UACA, DYRK2, RNU6-524P, PTPN18, HES6, LRRIQ1, LINC02361, ENSG00000214796, H2AC6, C10orf95-AS1, ETFA, PLPP3, C8orf58,
KHDRBS3, UNC5B, ZNF423, TRMT61A, EMC1, GDAP2, CALCRL, ENSG00000233255, SMAD3-AS1, DDHD1, TREX1, ZBED5, C10orf88, STAG1-DT, LMAN1, NOX5, AC137590.2, AFP, HM13, ENSG00000253720, MIR1915, PIWIL2, MOB3A, NFE2L2, ZNF319,
AL049597.2, ARHGAP5, ANKRD27, ZBTB17, NOP14, USP40, GALNT18, AL513314.1, PCOLCE, AHI1, ENSG00000271741, ZCCHC2, SNURF, AOX2P, ENSG00000259132, AACS, CAMK2A, SELENOM, OR56B1, CCDC146, IFT81, TNS1, H4C16, AC090772.1, LINC00028,
SEMA3D, GPR160, ANKRD1, GOLM1, ADAMTS2, AC083880.1, LRRC37A11P, SP7, ZNF559, TM4SF1, HAND2-AS1, ZNF43, TNIP2, ARC, LINC02453, JADE1, ZFR, CRAT, MYG1-AS1, ZNF252P, IL17RC, NAGLU, DAGLB, PPIAP76, NAIF1,
VPS50, C11orf24, PIGQ, AC003988.1, TTI2, CHD9NB, UROD, ARL5B, TMTC2, MIR1537, TAMALIN, TRNAU1AP, OAS3, ENSG00000244619, ACYP2, ENSG00000262831, ZC3H11A, TTC23L-AS1, GPR150, LAMB3, CAPZA2, PLSCR2, EME1, MATR3, IKBKG,
AC083900.1, CSNK2A1, OTULIN-DT, ZNF658, R3HDM2, SETD1A, ABCF2, EID3, NSL1, ATP6V1E2, MIR3190, AP003071.4, SLC51B, GOLT1B, ZNF638, FABP5P3, MIR3681HG, AL390816.2, MIR4638, TSEN34, ENSG00000256950, ENSG00000139656, RSRP1, PUM1, HACD2,
AC009509.2, TOR1A, AC016027.3, LINC01600, RNU6-1105P, SMARCD1, NUAK1, IDH1, ENSG00000205794, FALEC, RNU6-9, PKN3, PPM1N, ENSG00000278934, ZSCAN5A-AS1, LMBR1, APCDD1L-DT, MSLNL, BIRC3, NDUFV2-AS1, ENSG00000274397, NR4A3, CD22, HSDL1, SSR4,
ZNF417, KLHDC8B, CALCOCO1, PAIP2B, MTURN, GALT, MED13, ODAD4, CYB561, YBEY, STAT1, INSIG2, MIR338, R3HCC1, SMPD2, AC074032.1, STXBP3, MAP4K3-DT, AC096745.2, RANBP2, MPG, DPP9, MIR4466, SEPTIN1, ENSG00000260007,
ENSG00000280671, ENSG00000226314, BLOC1S3, ENSG00000279243, RIOX1, UBXN4, NADK2, MT-ATP8, DROSHA, AC138466.1, ITGB3BP, C1orf94, ENSG00000275372, SGK1, CUL7, EFNA1, DHRS4L1, ENSG00000281311, COL4A1, ENSG00000253801, LSM11, POLE3, GRAMD1A, SLC6A13, PLEKHA8,
PGM3, LDAF1, RAB9A, ZNF503-AS1, LINC02078, STRADB, GOLPH3L, HGS, AC005253.1, ENSG00000233871, ENSG00000243024, MID2, COA4, ENSG00000218180, GNPDA1, SLC2A14, AL359706.1, MTHFR, WDR46, DHX30, CFAP20DC, SRD5A1, RPS5P5, AL365356.3, SLC9A3P2,
KIFBP, PLEKHM1P1, RN7SKP151, HCG20, PDZPH1P, AC009139.2, ENSG00000165121, SLC38A1, GPAM, H2BC14, PTK6, POLD4, RNH1, ENSG00000251079, HADHA, ENSG00000255790, ENSG00000273851, HNRNPD, RPL36AP14, SEC22C, SFI1, RN7SL346P, RN7SL473P, AL133346.1, FASTKD2,
LOC105369885, ENSG00000279362, RNU6-287P, FTO, ANAPC10, MMUT, SNHG12, CYP39A1, RNF114, TARBP2, ATP6V0D1-DT, PLA2G4C, ENSG00000111850, ENSG00000224505, MTMR9LP, AL355490.2, INTU, MRPL13, TMEM14A, ENOX1, ALG6, AL583803.1, KLHDC4, ARSG, AC093904.1,
LINC01587, OSBPL5, LINC01970, SYS1-DBNDD2, HPF1, VMP1, ZNF674, NAA38, MED10, CLIP1, RNU6-713P, KAT6B, RNA5SP242, CDIPTOSP, DANCR, DYNLT1, ZNF446, ARFGEF2, SMARCAD1, TLR12P, CKS1B, PSMD4, MPC1, DUS3L, LINC02997,
BBC3, LINC01011, SACK1A, RBM33-DT, MRPL41, ACYP1, ENSG00000218586, AL512604.3, LINC02909, B4GALT6, RAP1GDS1, KANK2, TM4SF1-AS1, INTS9, PRICKLE2, ZNF333, CCND1, IMPDH2, ENGASE, PLAAT4, SPHK2, HNRNPLL, ENSG00000224043, ATG7, ZNF41,
EHD4-AS1, AF111167.1, ADAM32, LOC102723324, PDZD7, NUDCD1, RPS6KB2, RIIAD1, RND1, MIR191, APOL6, THBS3-AS1, ENSG00000234927, ENSG00000279029, LINC01592, LINC01703, TRMT10C, CDKN1A, ELAC1, AC004854.2, METTL23, RPS3AP20, HEY2-AS1, AC067750.1, ENSG00000249572,
CAP1, CHMP4B, ENSG00000229334, LINC01888, ENSG00000256966, ABCB10, ENSG00000270299, ENSG00000214646, TPM3, ENSG00000265863, DPM1, RHPN1, ENSG00000249519, ENSG00000145075, MYO1C, NLRC5, MEGF9, STX4, ENSG00000245281, AC100778.3, NBPF19, MAFK, EPN3, FRMD5, RAMP1,
LINC01999, LINC02757, ENSG00000277830, URGCP, NRIP1, ENSG00000188707, MXD4, ELK3, TTK, RPS6KA4, RPAP3, KXD1, RNASEH1-DT, GCSH, ENSG00000259269, PLPP4, RARS2, CCDC7, PHLDA1, TWSG1, AC108058.1, HSPA8, SPARCL1, ENSG00000251003, TPGS1,
RBM6, EHD3, GAB1, C19orf12, RABL2B, CCT6P3, DDX39A, ENSG00000271361, TMEM41B, PDHX, ENDOG, TOMM20, PIK3CD, ENSG00000260910, ENSG00000256721, CD274, COASY, WBP11, ASPHD2, MPHOSPH6, AP001107.5, ARRDC3-AS1, ZNF585A, AASDH, MIR4289,
ELP3, MMP16, SLC38A10, WFDC21P, HSPA9, ARL4A, DSCAML1, SUGCT, ENSG00000279526, PRPF40B, CASS4, ENSG00000255439, RNASEH2B, ENSG00000224963, PMP22, LIMS2, CKAP2L, TMEM62, TSSC4, MPDZ, RNF41, NRM, CFAP298-TCP10L, AC010319.3, HECW2,
ENSG00000255254, PGK1, CCT7, DNAAF4, MASP1, ENOPH1, NR2F6, HSP90B1, FLRT2, ENSG00000238123, ZNF781, KHSRP, TMEM130, TXNRD2, BCL2L2-PABPN1, TRMT2B, KPNA1, NFATC2IP, KIF18B, PPP4R1, SIN3A, PRCC, SLC25A12, ENSG00000235911, TLR1,
RALGAPA2, ENSG00000254433, WTIP, ENSG00000266373, GAL3ST4, LONRF3, TWNK, TCAIM, GLIPR1, H3C7, EFL1, FYRD1, NRP2, TMEM198, ENSG00000263293, RAB5B, SMIM15, ZNF285, AC012065.1, LTBR, ATF7IP, FBXO25, PEX12, HSPA2, SNW1,
TAF10, CORO7-PAM16, AC023389.1, SLC22A5, ERCC2, RNU6-268P, ENSG00000229862, SOD2, MEF2C, FDX2, MOB4, ADH5, TRAIP, GRM4, LDOC1, NEDD8-MDP1, C5orf24, ZNF805, ZNF778-DT, TRAJ50, EDC4, TMEM33, IL7, NKX3-2, SLC25A4,
TIMM10, AC007780.1, PHB2, ZDHHC9, MGC16275, EXD2, GXYLT2, ACBD3, STK40, NDST1, RUNDC3A, KIF18A, INTS13, CLDN14-AS1, CDKL3, SEC24A
